Organism: Xenopus laevis
Source: Gene Ontology annotations
Aspect: molecular function
Evidence codes: ISS sequence or structural similarity

Genes annotated directly (2):
- desi1.L (desumoylating isopeptidase 1 L homeolog): enables, ISS
- desi2.L (desumoylating isopeptidase 2 L homeolog): enables, ISS

GO term: long-chain fatty acyl-CoA hydrolase activity
Catalysis of the reaction: a long-chain fatty acyl-CoA + H2O = a long-chain fatty acid + CoA + H+. A long-chain fatty acid has an aliphatic tail containing 13 to 22 carbons.
Identifier: GO:0052816
Parent terms: is a fatty acyl-CoA hydrolase activity
